Phenotype: Narrow maxilla
Species: Homo sapiens
Database: Human Phenotype Ontology gene annotations
Identifier: HP:0002010
Synonyms: Decreased breadth of upper jaw bones; Decreased transverse dimension of maxilla; Decreased width of maxilla; Decreased width of upper jaw bones; Narrow upper jaw bones; Transverse hypoplasia of maxilla
Parent terms: is a Abnormal maxilla morphology

Genes with this phenotype in their diseases (2):
- ABL1 (ABL proto-oncogene 1, non-receptor tyrosine kinase): congenital heart defects and skeletal malformations syndrome (OMIM:617602)
- COL5A1 (collagen type V alpha 1 chain): Ehlers-Danlos syndrome, classic type, 1 (OMIM:130000)
